Organism: Homo sapiens
Source: ChIP-Atlas target genes
Method: ChIP-seq peaks within 5 kb of the transcription start site, averaged over public experiments; at most 1,000 genes are listed

Genes ranked by mean peak score (1000):
RIMOC1, HIBCH, POLR3F, DZANK1, TPR, ODR4, DARS1, ATAD2, CCDC107, PA2G4, GPR137, NAPSA, POLR3D, DGCR8, INTS9, HMBOX1, PSPH, CCT6A, ZNF408, ARHGAP1, TTC21B, ZNF524, FIZ1, CTDSPL2, WDFY2,
GIPC1, PARP2, EMSY, CRYM, TMED2, IL17RD, CRKL, RIC8B, PRKCSH, ODAD3, ADGRG5, INTS4, CDC50A, TOB1, BIRC2, POLK, CERT1, BRD2, PPP1R18, ORC4, MBD5, EMC4, SLC25A32, DCAF13, ATP5MC1,
RAD52, RPS19, IQUB, MEF2C, LPIN1, ERCC6L2, HERC2, TRIM5, TRIM22, CCDC200, DYNLRB1, HEXIM1, FRG2C, E2F6, TIPRL, NSUN6, ARL5B, MAMDC2, PPP1R9B, MSL2, KMT2A, SPRTN, EXOC8, SLC25A11, RNF167,
SEPTIN9, BHLHE40, FABP6, DDR1, SLC26A8, MAPK14, VCL, RELL1, ZMYM1, COMT, PVRIG, ANKRD26, PHLPP1, POLR3E, ZNF473, VRK3, MEX3C, RPS13, IFI6, ADAM10, CD1C, PLSCR1, SPAG9, SRFBP1, USP53,
NEU4, IFNAR1, NUP107, DCAKD, PTPN6, EED, TNFSF9, NMT1, FANCL, KDM6B, ERCC1, POLG, ZBED11, ADI1, HNRNPH1, ZNF282, HMOX1, ZMYM6, INO80, SPAST, HOMEZ, IDH1, HLA-DMA, KLF10, SPOP,
HNRNPA1, CBX5, MBD6, DDIT3, HEATR1, ALS2, ZNF225, SYPL1, ZNF227, ICAM2, GTPBP3, ANO8, UBR7, GON7, ZNF799, TAF6L, UBOX5, FASTKD5, DYNC1I2, IWS1, SMNDC1, C5AR1, MVB12A, SLC39A13, ZNF219,
ZFYVE1, SPTBN4, RASA1, ARIH1, PI4KB, PDCD4, ZNF782, DDX59, PTPN12, KBTBD6, HSPA1B, INTS13, FGFR1OP2, RBPJ, STAT2, APOF, SLC25A45, AJUBA, MICA, FRMD8, ITGB1, EBF1, PIP4K2B, TPD52L2, ABHD16B,
POLD4, BAZ2B, TLE1, HEATR5B, GPATCH11, ADGRL1, FASTKD1, LMNA, CWF19L1, HPCAL1, THEMIS2, CHST12, TYROBP, DDX23, EHBP1, C12orf57, INTS7, DTL, TCF19, CCHCR1, ZNRD2, FAM89B, SIT1, KIFC3, PTK2B,
CCDC9, PPP1R12A, HEMK1, C3orf18, EHBP1L1, SYNPO2L, MED11, ZBTB4, ZMAT5, UQCR10, RAPGEF1, KIF20A, BRD8, PPP1R3E, BCL2L2-PABPN1, BCL2L2, LYRM1, DCUN1D3, SLC30A6, BLVRB, TBC1D30, LRP6, PRRT2, APPBP2, MED15,
SLC35G6, POLR2A, CD59, WDR74, GSN, WHR1, PAK4, DXO, TARS1, PAGR1, SAMHD1, FDXR, RAB11FIP1, DMTF1, NUP155, PSRC1, CIROZ, BBLN, NUDT9, GPBP1, DUSP23, SYNGR1, GNS, HACD2, IL6R,
MSH5, CLIC1, GNB2, HMGN4, KDM3A, TAOK2, MAZ, XRCC5, ZNF791, ZNF490, DHX33, ZNF500, TRIM35, INKA2, DDX20, CCDC88A, RARA, RFX1, PRCC, CUL7, TMX1, TOB2, LPAR5, POLR2J3, FRG2,
TUBG2, POLR3B, RAC1, CHMP5, BAG1, GATAD1, SEM1, HEMK2, SREK1, DDX18, ZNF286A, RABEP2, CTTNBP2NL, SP1, SMG7, TXNIP, GRAP2, VCPIP1, C8orf44-SGK3, STX10, IER2, NBEAL2, ZNF687, MFSD12, MMACHC,
CCDC163, PPP6R1, DDI2, REXO5, ERI2, AP2S1, MRPS28, LIAT1, VPS54, C2orf69, H3-3B, INO80C, AGPAT1, ZNF181, LIN54, GBA1, N4BP2L2, PKN2, VAPA, BAZ2A, NIBAN3, MKRN2OS, MKRN2, STARD3NL, CTDSP1,
B3GALNT2, MTMR14, TMEM60, PHTF2, DIMT1, PICALM, TP53I3, SLC39A1, RTN4, TIAL1, CASC3, MYL12A, AGFG1, DUX4, RALBP1, ICAM1, UNK, DNM2, TXNDC11, NR4A2, UBE2L3, PPP1R8, LDAF1, SPN, DNAH3,
INTS12, GSTCD, MRPL24, MACC1, MBNL1, ACTN4, BAZ1A, THAP6, PDE6D, COPS7B, PSMA1, NEK6, DRC7, CYTH4, STRN3, AP4S1, NRM, BTRC, RHOC, PRMT2, ZNF226, ATP2C1, MRPL17, PHF19, WBP4,
ELF1, CD2BP2, GP6, SHLD1, MTRNR2L1, MT2A, FSCN1, B3GALT4, RSPH3, HIKESHI, CFAP20, CTR9, EIF4ENIF1, POLA1, RNF43, PPME1, C2CD3, EPB41, LCN15, PRR14, THRAP3, CHD2, GSTP1, MAPKAPK3, CISH,
SHF, ST7, SLC30A7, EXTL2, CENPM, ESR2, TMBIM4, DDIT4, COX8A, RPGRIP1L, FTO, FEM1A, ETS2, PDF, SEPTIN7, SENP7, BRPF1, SLC25A23, CRB3, ZBED8, TNFAIP2, LCK, ZNF33A, CLDN12, ST7L,
CAPZA1, CA13, YJU2, TRIB1, ACTL6A, PFKFB3, SERHL2, PPP1R12B, HNRNPLL, SCNM1, OPA1, LYSMD1, RRM2B, PPP2CB, SIGLEC15, DAGLB, ZNF595, WDR81, PHF12, FIMP1, LAMA3, RBM8A, MCM10, THUMPD3, UCHL5,
RO60, CDC7, EGFL7, EXOSC10, MTF1, POM121, GRN, UBE2F, MAP3K6, HTRA2, SIRT2, NFKBIB, NABP2, TSTD2, NCBP1, CCL4L2, ZNF136, MAP2K1, ZNF808, MINDY2, VAMP5, SCYL3, SELENOH, ANKRD36, ZNF576,
IRGQ, KEL, NBN, BCL2L13, SERPINE1, GTF2H4, SCAF1, RRAS, SEMA4B, RALGAPB, FAM167B, P4HA1, WDR82, MAP2K7, PDHX, CXXC1, APIP, MSANTD3, RIF1, PRAME, H4C15, H4C14, PHC2, SLC12A6, PLA2G4C,
DHH, ABT1, SLC25A25, AMN1, NSD3, CBLL1, SLC24A1, INTS14, POLR2J2, RAB24, PRELID1, SLC45A3, ECT2, CCL4, NOL10, SLC2A5, ATF7-NPFF, ATF7, CFAP58, BLK, NFATC2IP, ZFP36, TAF13, TBC1D22A, TMPPE,
GLB1, FBXL19, MX2, LZTS2, FBH1, AIF1, C1RL, BRI3BP, RNF41, SKAP2, CD40, IL4I1, HNRNPL, SAV1, PDE4A, SF3A3, DDX42, CCDC47, UCKL1, SUGP2, ARMC6, PRICKLE3, RNPEP, ARHGEF12, RAB4B,
MIA, CSF1R, SPATA1, GNG5, CRTC1, PHF21A, OLFML2A, KCTD5, CAPN2, ANKRD16, SMARCA4, CDHR2, UTP3, FAM120AOS, FAM120A, LPXN, HNRNPUL1, LRCH4, FBXO24, ANXA4, SDHA, CCDC127, NELFCD, PLEC, TCF3,
TRIP12, POU2F1, FBXO36, TK1, CDKN1A, RRS1, ADHFE1, DARS2, CTNND1, CENPL, KCTD3, PLPPR3, AZU1, NAXD, SIRT4, ARMC5, FH, DQX1, DCLRE1B, AP4B1, ABCF3, KICS2, STIL, SMAD3, LRP2BP,
SDCBP, TBC1D4, SYNE3, ZNF235, PRKCI, THOC3, ARID3B, AQR, LETM2, ZNF467, LOC388282, LAIR1, SEC14L1, SYCN, RSF1, AAMDC, ABCA7, CCND3, ZFP64, POLA2, ANKRD37, NAA50, ATP6V1A, GPR4, RNF19A,
H3C15, H3C14, H2AC19, H2AC18, CFLAR, DEDD, SLC39A10, PHF20, IL19, MYO1G, HSPA1L, HSPA1A, ZNF397, PAXBP1, NR6A1, ZNF2, CCDC12, FBXL13, ATP6V1E1, ARMC10, IL10, SNRPD3, GUCD1, PPFIBP1, SPATA9,
RHOBTB3, VILL, GPR68, GTF2H2C, MAP3K3, SMC3, SLC4A2, CDK5, AK1, PITPNB, BBC3, FBXO31, C1R, CDYL, SPDYE2B, SPDYE2, GPR132, RALB, SMG1, ITPRIP, ZFYVE26, RAD51B, TPM3, AHCYL2, TRMT5,
SLC38A6, MEIG1, EGR1, PTEN, KLLN, STAM2, CREB3L4, KNL1, RANBP3, THAP7, ZNF223, VKORC1, EIF1B, NUDT13, SCAMP1, USP4, TRAPPC9, PRR30, PREB, TMEM33, ZNF785, ELF3, ZFP91, MRPL38, ARF3,
FAM110A, DGKD, BMF, ACTR3, ATP2B4, SSBP2, SMARCAL1, GTF2H2C_2, MAT2A, TMEM120A, SLX4IP, MKKS, KLHL27, CARD19, ARHGAP27, SYS1, ADGRF3, ZNF224, BTNL10P, SPAAR, SELENOI, RILPL1, ASB1, PHF23, GABARAP,
ZNF318, PTGR2, INTS1, ZSWIM9, LIG1, CYREN, NFKBIL1, ATP6V1G2, PBLD, HNRNPH3, ASIC4, RALGDS, EID2B, HEXIM2, DDX39B, CMPK2, ORC2, SSBP4, ZSCAN20, FRS2, KRT18, CDC23, NUMA1, LRTOMT, DOCK10,
UBE2Q1, SRCAP, LOC730183, TSNAXIP1, RANBP10, HNRNPF, TBKBP1, IL6ST, FAM111A, MIER1, CLPB, MAD2L1BP, FBXO46, BLCAP, SHOC2, BBIP1, LRP10, ZNF442, PRDM8, BANP, GPR150, SLC43A3, ZC3HAV1, HIP1, CDC73,
CSTF3, FADS2, IFRD2, ABRAXAS1, YARS1, S100PBP, CNTRL, C5, PAFAH2, DNAI4, SDCBP2, UBN2, SAMD8, DUSP13B, ZW10, ARHGEF2, RBM17, KMT2E, SYTL3, HSPE1-MOB4, HSPE1, HSPD1, TUBD1, RPS6KB1, MATR3,
INO80D, TCAF1, TRAPPC3, DRC8, UBFD1, EARS2, TSSC4, HIVEP1, RAB42, ADA2, PTBP3, ERO1B, TBPL1, MND1, KNOP1, KBTBD2, EMILIN1, RASSF5, KHDRBS1, GPR146, SORT1, CORO1C, BAIAP2, DYNLT1, LSR,
ZSCAN31, FBXO8, CEP44, ACP5, TRIM59, SLC39A3, SH3GL1, CHAF1A, MPEG1, RIGI, SLC31A1, FKBP15, TXNL4B, DHX38, RASA4B, MYH9, TAX1BP3, EMC6, MLLT10, DPY19L4, LIME1, CCNB1IP1, PHPT1, MAMDC4, BOD1,
FAN1, MAP3K1, RXFP4, SPDYE14, SPDYE10, CBX6, LIPC, PTAFR, NSUN4, SNAP29, PI4KA, UBR5, TMEM205, CCDC159, WBP1L, ZNF428, BRWD1, BIRC3, RASGRF1, TM9SF2, ADAM17, EXOSC9, WNT5B, CD226, NUF2,
EHD4, ANAPC7, COMMD4, ACYP2, ITPA, DDRGK1, C5orf15, ERMAP, ABCB10, SLCO2B1, RFFL, LRFN4, ERVH48-1, PLAUR, TNFAIP3, APC, GPX4, ATF6, PARVB, SMARCD2, NR1D2, NKIRAS1, TNFAIP1, IFT20, CAPN15,
DAB1, NOB1, SPR, DYNC2I2, MGAT5, MEIOSIN, ARHGAP35, MAFG, KIFBP, INVS, ERP44, DVL2, CA11, SMIM14, ACTR3C, SDE2, UPK3BL2, PLEKHA3, FKBP7, ACIN1, HDC, VOPP1, CCDC90B, SNRPD2, QPCTL,
TP53BP2, LARS1, DENND2B, LOC100129484, HNRNPA0, USP30, PPP1R12C, FYN, GPANK1, TPGS1, PTMS, ZNF337, GGA1, TRMT1, NACC1, NAA38, EIF3F, ZNF670, FBF1, MYEOV, TAP1, PSMB9, RPL22, FNTB, SUSD3,
XRCC2, ZNF444, ILF2, GTPBP6, ASIC1, SERPINI1, PDCD10, SCIMP, SIX5, MAPK1IP1L, MRPL48, STX16, ZNF432, AP3M2, RUVBL2, GYS1, PLCD3, ACBD4, XPO5, POLH, C6orf47, MRI1, VPS33B, DENND4A, POGZ,
PIKFYVE, P4HB, OMA1, CSTF1, AURKA, MITD1, CDH1, B9D1, ZNF443, CSNK2B, KPNB1, VWA1, CMIP, SPEN, GOLPH3L, BANK1, ZNF566, CCL3, STAP2, POFUT3, PLEKHA8, SLC30A5, SNTB2, TSHZ2, PRMT3

Factor: IKZF1 (IKAROS family zinc finger 1)
